Fibroblast Blood Human
Homo sapiens, Enrichr library CellMarker 2024

Set type: marker genes of a cell type
Resource: http://bio-bigdata.hrbmu.edu.cn/CellMarker/

Genes (9):
CEL, PDGFRA, C1R, PDPN, DCN, SPARCL1, LOX, COL1A1, S100A4
